Organism: Danio rerio
Source: ZFIN single-gene phenotypes, by affected structure or process
Aspect: biological process

Genes whose perturbation gives this phenotype (1):
- pink1 (PTEN induced kinase 1): (disrupted) WT + MO5-pink1 ZDB-PUB-130313-12

Phenotype: regulation of superoxide dismutase activity
Any process that modulates the frequency, rate or extent of superoxide dismutase activity.
Identifier: GO:1901668
Synonyms: regulation of superoxide:superoxide oxidoreductase activity
Parent terms: is a regulation of oxidoreductase activity
